N-methyl-3-(1-(4-(piperazin-1-yl)phenyl)-5-(4'-(trifluoromethyl)-(1,1'-biphenyl)-4-yl)-1H-pyrazol-3-yl)propanamide
Homo sapiens, Harmonizome dataset CTD Gene-Chemical Interactions

Link: http://ctdbase.org/detail.go?type=chem&acc=C562238
Set type: chemical
Association: gene-chemical associations by manual literature curation
Measurement: association by literature curation

Genes (12):
- AKT1 (AKT serine/threonine kinase 1)
- YBX1 (Y-box binding protein 1)
- GSK3B (glycogen synthase kinase 3 beta)
- MAPK1 (mitogen-activated protein kinase 1)
- ILK (integrin linked kinase)
- EGFR (epidermal growth factor receptor)
- MAPK3 (mitogen-activated protein kinase 3)
- RPS6KB1 (ribosomal protein S6 kinase B1)
- PARP1 (poly(ADP-ribose) polymerase 1)
- RPS6 (ribosomal protein S6)
- MYL9 (myosin light chain 9)
- ERBB2 (erb-b2 receptor tyrosine kinase 2)
